# colforsin daropate

Organism: Homo sapiens
Source: DrugCentral

Targets (5):
- ADCY1 (adenylate cyclase 1): pIC50 7.39; enzyme
- SCN1A (sodium voltage-gated channel alpha subunit 1): pIC50 4.22; ion channel
- SCN2A (sodium voltage-gated channel alpha subunit 2): pIC50 4.22; ion channel
- SCN3A (sodium voltage-gated channel alpha subunit 3): pIC50 4.22; ion channel
- SLC2A1 (solute carrier family 2 member 1): pKd 5.3; transporter
